positive regulation of intralumenal vesicle formation
Sus scrofa, Gene Ontology annotations

Any process that activates or increases the frequency, rate or extent of intralumenal vesicle formation.

Identifier: GO:1905367
Synonyms: positive regulation of endosome membrane budding; up regulation of endosome membrane budding; up regulation of intralumenal vesicle formation; up-regulation of endosome membrane budding; up-regulation of intralumenal vesicle formation; upregulation of endosome membrane budding
Parent terms: is a positive regulation of transport; is a positive regulation of endosome organization; is a regulation of intralumenal vesicle formation
Regulates: positively regulates intralumenal vesicle formation
Aspect: biological process
Evidence codes: IEA electronic annotation

Genes annotated directly (1):
- PLD3 (phospholipase D family member 3): involved in, IEA
